# Regulation of necroptotic cell death

Organism: Homo sapiens
Source: Harmonizome dataset Reactome Pathways 2024
Set type: pathway
Association: protein-pathway associations from curated pathways
Measurement: association by literature curation

Genes (32):
- ITCH (itchy E3 ubiquitin protein ligase)
- TNFSF10 (TNF superfamily member 10)
- UBB (ubiquitin B)
- HSP90AA1 (heat shock protein 90 alpha family class A member 1)
- XIAP (X-linked inhibitor of apoptosis)
- TRADD (TNFRSF1A associated via death domain)
- FAS (Fas cell surface death receptor)
- CDC37 (cell division cycle 37, HSP90 cochaperone)
- FASLG (Fas ligand)
- STUB1 (STIP1 homology and U-box containing protein 1)
- BIRC3 (baculoviral IAP repeat containing 3)
- UBC (ubiquitin C)
- PDCD6IP (programmed cell death 6 interacting protein)
- BIRC2 (baculoviral IAP repeat containing 2)
- TNFRSF10A (TNF receptor superfamily member 10a)
- MLKL (mixed lineage kinase domain like pseudokinase)
- FLOT1 (flotillin 1)
- SDCBP (syndecan binding protein)
- UBE2L3 (ubiquitin conjugating enzyme E2 L3)
- PELI1 (pellino E3 ubiquitin protein ligase 1)
- CFLAR (CASP8 and FADD like apoptosis regulator)
- CASP8 (caspase 8)
- OGT (O-linked N-acetylglucosamine (GlcNAc) transferase)
- FLOT2 (flotillin 2)
- RIPK3 (receptor interacting serine/threonine kinase 3)
- UBA52 (ubiquitin A-52 residue ribosomal protein fusion product 1)
- TNFRSF10B (TNF receptor superfamily member 10b)
- RIPK1 (receptor interacting serine/threonine kinase 1)
- RPS27A (ribosomal protein S27a)
- TRAF2 (TNF receptor associated factor 2)
- FADD (Fas associated via death domain)
- PRKN (parkin RBR E3 ubiquitin protein ligase)

Link: https://reactome.org/PathwayBrowser/#/R-HSA-5675482
